# FLCN

Organism: Homo sapiens
Source: Harmonizome dataset Pathway Commons Protein-Protein Interactions
Set type: interacting protein
Association: protein-protein associations from low-throughput or high-throughput protein-protein interaction data
Measurement: association by data aggregation

folliculin. This gene is located within the Smith-Magenis syndrome region on chromosome 17. Mutations in this gene are associated with Birt-Hogg-Dube syndrome, which is characterized by fibrofolliculomas, renal tumors, lung cysts, and pneumothorax. Alternative splicing of this gene results in two transcript variants encoding different isoforms. [provided by RefSeq, Jul 2008] (NCBI Entrez Gene Database, 201163)

Genes (616):
ACACA, ACADM, ACOX1, ACTA2, ACTB, ACTBL2, ACTN1, AGL, AGO1, AGO2, AHCY, AHNAK, AIFM1, AKAP9, ALB, ALDH2, ALDH3A2, ALDH9A1, ALDOC, ALYREF, AMOT, AMPD1, ANK2, ANKZF1, ANXA1,
ANXA2, ANXA4, ANXA7, APOBEC3B, APP, ARF1, ARG1, ARRB2, ATG3, ATG4B, ATG7, ATP1A2, ATP5F1A, ATP5F1B, ATP5F1C, ATP5MG, ATP5PO, BAG3, BAG4, BAIAP2L1, BCAS2, BCKDHA, BICD2, BRIX1, BUB3,
C18orf32, C1QBP, C8orf33, CAD, CALML5, CALR, CANX, CAPZB, CARM1, CAT, CBR3, CBS, CCT2, CCT3, CCT4, CCT8, CDC5L, CDK4, CEP170B, CFL1, CHD4, CIRBP, CKB, CLIC1, CLTC,
CLTCL1, CNN3, COA6, COXFA4, CPSF1, CPSF6, CRKL, CSTB, CTPS1, CTSA, CTSD, CUL3, CYP2C8, CYP4Z2P, DAP3, DAZAP1, DCD, DDB1, DDOST, DDX1, DDX17, DDX21, DDX24, DDX27, DDX3X,
DDX5, DFFA, DGAT2L7P, DHX15, DHX30, DHX57, DHX9, DIAPH1, DKC1, DLAT, DLD, DNAAF4, DNAJA1, DNAJB1, DNAJC10, DOK1, DSC2, DSG1, DSP, DUT, ECH1, EEF1A1, EEF1A2, EEF1B2, EEF1G,
EEF2, EFTUD2, EIF3A, EIF3C, EIF3D, EIF3E, EIF3H, EIF3K, EIF3L, EIF4A1, EIF5A, EIF5A2, EIF6, ELAVL1, ENO1, ENO2, EPDR1, EPPK1, EWSR1, EXOSC1, EXOSC10, EXOSC2, EXOSC4, EXOSC9, EZR,
F7, FAM91A1, FASN, FAU, FBL, FLG2, FLNA, FLNB, FNIP1, FTSJ3, FUS, G3BP1, GABARAP, GABARAPL1, GABARAPL2, GAPDH, GAR1, GART, GFAP, GFPT1, GLA, GMPPA, GNL3, GOLGA1, GPC4,
GPC6, GRSF1, GRWD1, GSN, GSTP1, GTF2I, GYG1, GYS1, GYS2, H1-0, H1-10, H1-2, H2AC4, H2AZ2, H2BC13, H2BC21, H4C6, HACD3, HADHA, HADHB, HAT1, HLA-B, HNRNPA0, HNRNPA1, HNRNPA2B1,
HNRNPA3, HNRNPAB, HNRNPC, HNRNPD, HNRNPDL, HNRNPF, HNRNPH1, HNRNPH2, HNRNPH3, HNRNPK, HNRNPL, HNRNPM, HNRNPR, HNRNPU, HNRNPUL1, HP1BP3, HPRT1, HSD17B10, HSD17B4, HSDL2, HSP90AA1, HSP90AA2P, HSP90AB1, HSP90B1, HSPA1B,
HSPA1L, HSPA4, HSPA5, HSPA6, HSPA7, HSPA8, HSPA9, HSPB1, HSPD1, HSPE1, HSPH1, IARS1, IFT122, IGF2BP1, IGF2BP2, IGF2BP3, IGHG2, IGHM, IGKV1-5, ILF2, ILF3, IMPDH2, IPO5, JUP, KARS1,
KBTBD6, KCNH2, KEAP1, KHSRP, KRT1, KRT10, KRT13, KRT14, KRT16, KRT17, KRT2, KRT24, KRT3, KRT33B, KRT4, KRT5, KRT6A, KRT6B, KRT6C, KRT71, KRT75, KRT76, KRT77, KRT82, KRT85,
KRT9, KYAT3, LARP1, LDHA, LETM2, LGALS3BP, LGALS7B, LGMN, LIMD1, LLGL1, LMNA, LRRC15, LSM2, LYAR, MAP1LC3C, MAP3K5, MAP3K6, MAST3, MATR3, MCM3, MCM4, MCM5, MDH2, MIF, MLF2,
MOV10, MPP2, MSH6, MTDH, MTHFD1, MTREX, MYBBP1A, MYH9, MYL6, NACA, NAP1L1, NBR1, NCOA7, NEDD4, NEK9, NIF3L1, NIP7, NIPSNAP1, NIPSNAP2, NKRF, NME1, NOP2, NPM1, NSMAF, NUCLEOLIN,
NUDT1, NUDT16L1, NUDT21, NUP210, NUP214, NUP88, NXF1, OSBPL3, PABPC1, PABPC4, PABPN1, PAICS, PARS2, PCBD1, PCBP1, PCBP2, PDHB, PDIA3, PDIA6, PDXK, PFN1, PFN2, PGAM2, PGK1, PHB1,
PHGDH, PIK3CG, PIP, PKM, PKP1, PLEC, PLOD1, PLOD3, PLRG1, PLS3, POF1B, POFUT2, POLE, POLE3, POLR1A, POLR2A, PPA1, PPIA, PPP1CC, PPP2CA, PPP2R1A, PPP2R2B, PRDX1, PRDX2, PRDX3,
PRDX4, PRDX6, PRH2, PRKAA1, PRKAA2, PRKAB2, PRKAG1, PRKAG2, PRKCI, PRKCZ, PRKDC, PRMT1, PRMT5, PRPF19, PRPF38B, PRPF39, PRPF6, PRPH, PRRC2C, PSMA6, PSMB1, PSMB2, PSMB5, PSMC3, PSMC4,
PSME3, PTBP1, PUF60, PWP1, QPCT, RAB15, RAB1A, RAB33B, RAB39A, RAB3GAP2, RAB7A, RANBP6, RB1CC1, RBBP4, RBBP6, RBM14, RBM28, RBM34, RBM39, RBMXL2, RCBTB1, RCC2, RCN2, RDX, RFC5,
RNMT, RO60, RPF2, RPL10, RPL10A, RPL10L, RPL11, RPL12, RPL13, RPL13A, RPL14, RPL15, RPL18, RPL18A, RPL19, RPL21, RPL22, RPL23, RPL23A, RPL24, RPL26L1, RPL27, RPL28, RPL3, RPL30,
RPL31, RPL36, RPL37A, RPL4, RPL5, RPL6, RPL7A, RPL7L1, RPL8, RPLP0, RPLP1, RPLP2, RPN1, RPS10, RPS13, RPS14, RPS15A, RPS16, RPS17, RPS18, RPS19, RPS2, RPS20, RPS23, RPS24,
RPS25, RPS3, RPS4X, RPS5, RPS6, RPS7, RPS8, RPS9, RPTN, RRP1, RRS1, RSL1D1, RTCB, RUVBL2, S100A11, S100A16, S100A8, S100A9, SAMHD1, SDHA, SDHB, SEC23A, SEC23B, SEC24A, SEC24B,
SEC24C, SERBP1, SERPINB13, SERPINB2, SERPINB3, SERPINB4, SF3A3, SF3B1, SF3B3, SFN, SFPQ, SH3PXD2A, SLC25A3, SLC25A5, SLC25A6, SLK, SMARCB1, SMC1A, SMG6, SNRNP200, SNRNP70, SNRPA, SNRPB, SNRPC, SNRPD1,
SNRPD2, SNRPD3, SNRPE, SNRPG, SPTAN1, SPTBN1, SQSTM1, SRP14, SRRM2, SRRT, SRSF1, SRSF10, SRSF3, SRSF5, SRSF7, SSB, SSBP1, SSR4, STBD1, STIM1, STIM2, SUPT16H, SYNCRIP, TAF15, TAGLN2,
TBC1D15, TBC1D2B, TCP1, TEFM, TENM3, TEX10, TF, TFG, TGM1, THOC6, TIA1, TIAL1, TIMM50, TMED10, TMEM160, TNRC6B, TOE1, TOP1, TP53BP1, TPI1, TRA2A, TRAP1, TRIM21, TSR1, TSR2,
TUBA1C, TUBA4A, TUBB, TUBB1, TUBB2A, TUBB4B, TUFM, TXN, U2AF1, U2AF2, U2SURP, UBA52, UBC, ULK1, UNC80, VDAC2, VIM, VTN, WBP2, WDFY3, WDR11, WDR45B, WDR77, WDR82, XRCC5,
XRCC6, XRN2, YAE1, YBX1, YBX3, YTHDC2, YTHDF2, YWHAB, YWHAE, YWHAQ, YWHAZ, ZC3H4, ZC3HAV1L, ZNF510, ZNF768, ZNRD2

Link: http://www.ncbi.nlm.nih.gov/gene/201163
